Gene list: Rarely/never worked with paints/thinners/glues 22613 0
Species: Homo sapiens
Database: Enrichr library UK Biobank GWAS v1
Set type: genes mapped to variants associated with a trait
Resource: https://www.ukbiobank.ac.uk/tag/gwas/

Genes (25):
- DCBLD2 (discoidin, CUB and LCCL domain containing 2)
- GUCY1A2 (guanylate cyclase 1 soluble subunit alpha 2)
- OXR1 (oxidation resistance 1)
- HECW1 (HECT, C2 and WW domain containing E3 ubiquitin protein ligase 1)
- POLA1 (DNA polymerase alpha 1, catalytic subunit)
- TENM4 (teneurin transmembrane protein 4)
- IKBKE-AS1 (IKBKE antisense RNA 1)
- MALRD1 (MAM and LDL receptor class A domain containing 1)
- TUSC1 (tumor suppressor candidate 1)
- NALF1 (NALCN channel auxiliary factor 1)
- KLHL13 (kelch like family member 13)
- ERCC6L2 (ERCC excision repair 6 like 2)
- ARHGAP12 (Rho GTPase activating protein 12)
- PCDH20 (protocadherin 20)
- SMOC1 (SPARC related modular calcium binding 1)
- MROH2A (maestro heat like repeat family member 2A)
- KSR2 (kinase suppressor of ras 2)
- LRRC49 (leucine rich repeat containing 49)
- TRAPPC9 (trafficking protein particle complex subunit 9)
- NLGN4X (neuroligin 4 X-linked)
- SYNPO (synaptopodin)
- DYNLRB2 (dynein light chain roadblock-type 2)
- IDO2 (indoleamine 2,3-dioxygenase 2)
- FGD6 (FYVE, RhoGEF and PH domain containing 6)
- STMN4 (stathmin 4)
